GO term: aminophospholipid flippase activity
Species: Arabidopsis thaliana
Database: Gene Ontology annotations
Description: Enables the transfer of aminophospholipids from the exoplasmic to the cytosolic leaflet of a membrane, using energy from the hydrolysis of ATP. Aminophospholipids contain phosphoric acid as a mono- or diester and an amino (NH2) group.
Identifier: GO:0015247
Parent terms: is a flippase activity
Aspect: molecular function
Evidence codes: IDA direct assay; IMP mutant phenotype

Genes annotated directly (1):
- ALA3 (aminophospholipid ATPase 3): enables, IDA PMID:18344284; IMP PMID:32817253
